Organism: Homo sapiens
Source: Enrichr
Each entry lists human proteins that interact, or are predicted to interact, with a virus or viral protein.

## Human herpesvirus 3 strain Dumas transcription regulator
Genes: YWHAG, YWHAE, YWHAB, YWHAQ, SFN, YWHAZ, YWHAH

## Human herpesvirus 3 strain Dumas DNA polymerase catalytic subunit
Genes: YWHAG, YWHAE, YWHAB, YWHAQ, SFN, YWHAZ, YWHAH

## Human herpesvirus 3 strain Dumas portal protein
Genes: YWHAG, YWHAE, YWHAB, YWHAQ, SFN, YWHAZ, YWHAH

## Human herpesvirus 4 type 2 BFRF2
Genes: YWHAG, YWHAE, YWHAB, YWHAQ, SFN, YWHAZ, YWHAH

## Human herpesvirus 4 type 2 thymidine kinase
Genes: YWHAG, YWHAE, YWHAB, YWHAQ, SFN, YWHAZ, YWHAH

## Human herpesvirus 4 type 2 BRLF1
Genes: YWHAG, YWHAE, YWHAB, YWHAQ, SFN, YWHAZ, YWHAH

## Human herpesvirus 4 type 2 helicase-primase subunit BBLF2/3
Genes: YWHAG, YWHAE, YWHAB, YWHAQ, SFN, YWHAZ, YWHAH

## Human herpesvirus 4 type 2 Capsid triplex subunit 1
Genes: YWHAG, YWHAE, YWHAB, YWHAQ, SFN, YWHAZ, YWHAH

## Human herpesvirus 4 type 2 BMRF1
Genes: YWHAG, YWHAE, YWHAB, BAG3, SFN, GRB2, YWHAZ, YWHAH

## Human herpesvirus 4 type 2 BFLF1
Genes: YWHAG, YWHAE, YWHAB, YWHAQ, SFN, YWHAZ, YWHAH

## Human herpesvirus 4 type 2 BdRF1
Genes: YWHAG, YWHAE, YWHAB, YWHAQ, SFN, YWHAZ, YWHAH

## Human herpesvirus 4 type 2 EBNA-3C
Genes: YWHAG, YWHAE, YWHAB, YWHAQ, SFN, YWHAZ, YWHAH

## Human herpesvirus 4 type 2 BORF2
Genes: YWHAG, UBC, RRM1, CLTCL1, CLTC, ATM

## Human herpesvirus 4 type 2 single-stranded DNA binding protein
Genes: YWHAG, YWHAE, YWHAB, YWHAQ, SFN, YWHAZ, YWHAH

## Human herpesvirus 4 type 2 BOLF1
Genes: YWHAG, YWHAE, YWHAB, YWHAQ, SFN, YWHAZ, YWHAH

## Human herpesvirus 4 type 2 hypothetical protein
Genes: YWHAG, YWHAE, YWHAB, YWHAQ, SFN, YWHAZ, YWHAH

## Human herpesvirus 4 type 2 uracil DNA glycosylase
Genes: NPM1, GLYATL2, SUMO2, RAD23B, UNG, ELAVL1, YWHAZ, PTS

## Human herpesvirus 4 type 2 BALF5
Genes: RB1, RBL1, RBL2, HLA-DRB5, HLA-DRA

## Human herpesvirus 4 type 2 EBNA-3A
Genes: YWHAG, YWHAE, YWHAB, YWHAQ, SFN, YWHAZ, YWHAH

## Human immunodeficiency virus vpu protein (gene: vpu)
Genes: SRC, STAT1, BAG3, STAT3, GRB2

## Human immunodeficiency virus rev protein (gene: rev)
Genes: YWHAG, YWHAE, YWHAB, YWHAQ, SFN, YWHAZ, YWHAH

## Human immunodeficiency virus 1 Vpu (gene: vpu)
Genes: APP, SRC, TSNAX, STAT1, STAT3, CUL3, GRB2, ESR1

## Human immunodeficiency virus 2 full_polyprotein 1..860
Genes: APP, YWHAG, YWHAE, YWHAB, YWHAQ, SFN, YWHAZ, YWHAH

## Human mastadenovirus A E1B 19K
Genes: YWHAG, YWHAE, YWHAB, YWHAQ, SFN, YWHAZ, YWHAH

## Human mastadenovirus A 22K
Genes: YWHAG, YWHAE, YWHAB, YWHAQ, SFN, YWHAZ, YWHAH

## Human mastadenovirus A E3 14.7K
Genes: YWHAG, YWHAE, YWHAB, YWHAQ, SFN, YWHAZ, YWHAH

## Human mastadenovirus A pTP
Genes: YWHAG, YWHAE, YWHAB, YWHAQ, SFN, YWHAZ, YWHAH

## Human mastadenovirus A V
Genes: YWHAG, YWHAE, YWHAB, YWHAQ, SFN, YWHAZ, YWHAH

## Human mastadenovirus A 33K
Genes: YWHAG, YWHAE, YWHAB, YWHAQ, SFN, YWHAZ, YWHAH

## Human mastadenovirus A hexon
Genes: RB1, RBL1, RBL2, ROCK1, FGG

## Human mastadenovirus B core protein V (gene: L2)
Genes: YWHAG, YWHAE, YWHAB, YWHAQ, SFN, YWHAZ, YWHAH

## Human mastadenovirus B hexon (gene: L3)
Genes: RB1, RBL1, RBL2, ROCK1, FGG

## Human mastadenovirus B terminal protein precursor pTP (gene: E2B)
Genes: YWHAG, YWHAE, YWHAB, YWHAQ, SFN, YWHAZ, YWHAH

## Human mastadenovirus C core protein V (gene: L2)
Genes: YWHAG, YWHAE, YWHAB, YWHAQ, SFN, YWHAZ, YWHAH

## Human mastadenovirus C DNA polymerase (gene: E2B)
Genes: YWHAG, YWHAE, YWHAB, YWHAQ, SFN, YWHAZ, YWHAH

## Human mastadenovirus C hexon assembly protein 100K (gene: L4)
Genes: YWHAG, YWHAE, YWHAB, YWHAQ, SFN, YWHAZ, YWHAH

## Human mastadenovirus D E4 ORF3
Genes: SRC, PFAS, STAT1, STAT3, GRB2, ESR1, EGFR

## Human mastadenovirus D core protein precursor pVII (gene: L2)
Genes: YWHAG, YWHAE, YWHAB, YWHAQ, SFN, YWHAZ, YWHAH

## Human mastadenovirus D core protein V (gene: L2)
Genes: YWHAG, YWHAE, YWHAB, YWHAQ, SFN, YWHAZ, YWHAH

## Human mastadenovirus D hexon assembly protein 100K (gene: L4)
Genes: YWHAG, YWHAE, YWHAB, YWHAQ, SFN, YWHAZ, YWHAH


Collection: Virus-Host PPI P-HIPSTer 2020
